Relations of Homo sapiens TMEM256 in MSigDB transcription factor motif sets, through Pathway Commons

TMEM256 has its expression controlled by ATF2; CUX1; E2F1; ETS1; GTF3A; ITGAL; LEF1; MAF; MAZ; PAX4; PITX2; RXRA; SMAD3; SP1; SP3; TCF4; TFAP2A; TFAP2C; TFDP1; ZEB1.